Organism: Rattus norvegicus
Source: miEAA, GO Annotations indirect mature

microRNAs (11):
rno-miR-145-5p, rno-miR-146a-5p, rno-miR-200a-3p, rno-miR-203a-3p, rno-miR-29a-3p, rno-miR-29b-3p, rno-miR-30b-5p, rno-miR-31a-5p, rno-miR-34a-3p, rno-miR-34a-5p, rno-miR-9a-5p

microRNA set: positive regulation of epithelial to mesenchymal transition (GO:0010718)
